Gsk3b (glycogen synthase kinase 3 beta)
Mus musculus, ChIP-Atlas target genes

Method: ChIP-seq peaks within 1 kb of the transcription start site, averaged over public experiments; at most 1,000 genes are listed

Genes ranked by mean peak score (35):
- Asmt (acetylserotonin O-methyltransferase)
- Ppp6r3 (protein phosphatase 6, regulatory subunit 3)
- Tas2r134 (taste receptor, type 2, member 134)
- Fanci (Fanconi anemia, complementation group I)
- Crebzf (CREB/ATF bZIP transcription factor)
- Rps29 (ribosomal protein S29)
- Ilf2 (interleukin enhancer binding factor 2)
- H4c8 (H4 clustered histone 8)
- Zfyve9 (zinc finger, FYVE domain containing 9)
- Vmn2r4 (vomeronasal 2, receptor 4)
- Rad51d (RAD51 paralog D)
- Mynn (myoneurin)
- Tpcn2 (two pore segment channel 2)
- Kcnn2 (potassium intermediate/small conductance calcium-activated channel, subfamily N, member 2)
- Eif4ebp2 (eukaryotic translation initiation factor 4E binding protein 2)
- Oasl1 (2'-5' oligoadenylate synthetase-like 1)
- Lilrb4b (leukocyte immunoglobulin-like receptor, subfamily B, member 4B)
- Vgll4 (vestigial like family member 4)
- Snai1 (snail family zinc finger 1)
- Tbx21 (T-box 21)
- Wnt10b (WNT family member 10B)
- Snca (synuclein, alpha)
- Pms2 (PMS1 homolog2, mismatch repair system component)
- Tnf (tumor necrosis factor)
- Slc2a3 (solute carrier family 2 (facilitated glucose transporter), member 3)
- Ptgs2 (prostaglandin-endoperoxide synthase 2)
- Hnrnpa1 (heterogeneous nuclear ribonucleoprotein A1)
- Bok (BCL2-related ovarian killer)
- Spp1 (secreted phosphoprotein 1)
- Nanog (Nanog homeobox)
- Igfbp1 (insulin-like growth factor binding protein 1)
- Cxcl12 (C-X-C motif chemokine ligand 12)
- Cdh1 (cadherin 1)
- Acsl3 (acyl-CoA synthetase long-chain family member 3)
- Akt1 (Akt serine/threonine kinase 1)
